Organism: Mus musculus
Source: MSigDB 2026.2.Mm, GO biological process

Members (8):
- Bcl6 (B cell leukemia/lymphoma 6)
- Cd46 (CD46 antigen, complement regulatory protein)
- Fgl2 (fibrinogen-like protein 2)
- Il23a (interleukin 23, alpha subunit p19)
- Pck1 (phosphoenolpyruvate carboxykinase 1, cytosolic)
- St3gal1 (ST3 beta-galactoside alpha-2,3-sialyltransferase 1)
- Tnfsf4 (tumor necrosis factor (ligand) superfamily, member 4)
- Tsc1 (TSC complex subunit 1)

Set: GOBP_IMMUNOLOGICAL_MEMORY_FORMATION_PROCESS
immunological memory formation process
Exact source: GO:0090715
